Organism: Homo sapiens
Source: Harmonizome dataset GO Cellular Component Annotations 2015
Set type: cellular component

Genes (146):
LRRK2, GPAM, BID, STING1, BAX, RMDN3, IFI27, HK2, SPATA18, TMEM109, ACSL3, VDAC2, MAVS, CPT1A, AGPAT5, DHCR7, PGR, RETSAT, BCL2L11, BAK1, DAG1, SIGMAR1, MTCH2, KMO, SAMM50,
BCL2L2, USP30, LRPPRC, MYOC, MARCHF5, MTARC2, SLC24A1, GUCY2D, PGAM5, MIEF2, LPIN1, RSAD2, BNIP3L, VDAC1, PPP1R15A, MFN2, ACSL4, ABCB6, ATF2, MFN1, ATP5MC2, NXNL1, NLRX1, LETMD1, PMAIP1,
SLC44A1, COASY, NAV3, HK1, SYNE3, SH3GLB1, BRI3BP, MIEF1, MTX2, GPAT2, MCL1, GUCY2F, ITPR3, SPART, GK, BAD, CPT1C, CYB5A, SNN, CPT1B, ACSL1, MFF, CNP, ASS1, EMD,
ACACB, RNF185, SYNE2, ITGA2, MLXIP, EPHA4, OPA1, AKAP1, DMPK, RAB11FIP5, ANKH, MAOB, SLC11A1, ATP5MC3, FUNDC1, MTX1, RAE1, RPS6KB1, KASH5, MSTO1, MGST1, PLD6, SYNE1, MTOR, CISD2,
VAMP1, PPP2R2B, PINK1, BNIP3, GHRHR, AMBRA1, TOMM40L, PSEN1, MAOA, GJA1, VDAC3, ACSL6, TOMM34, BMF, CASP8, HADHB, VAT1, GIMAP5, MTARC1, BCL2L1, CYB5R3, CYP27B1, DAO, SLC11A2, ACSL5,
PI4KB, DDX3X, MOAP1, CYB5B, CISD1, GK2, BCL2A1, BCL2, TSPO, DNM1L, ST20, SPATA19, SNCA, BCL2L10, AIFM2, RAF1, MTX3, MYO19, CPTP, BOK, LTC4S

Set: outer membrane
The external membrane of Gram-negative bacteria or certain organelles such as mitochondria and chloroplasts; freely permeable to most ions and metabolites. (Gene Ontology, GO_0019867)
Link: http://amigo.geneontology.org/amigo/term/GO:0019867
